microRNA set: NOTCH4
Species: Homo sapiens
Database: miEAA, miRTarBase mature

microRNAs (3):
- hsa-miR-34c-5p
- hsa-miR-18a-3p
- hsa-miR-181c-5p
